# lymphocyte chemotaxis

Organism: Homo sapiens
Source: Gene Ontology annotations
Aspect: biological process
Evidence codes: IDA direct assay; IEA electronic annotation; ISS sequence or structural similarity

The directed movement of a lymphocyte in response to an external stimulus.

Genes annotated directly (9):
- ADAM8 (ADAM metallopeptidase domain 8): involved in, ISS
- CCL3 (C-C motif chemokine ligand 3): involved in, IDA PMID:10706735
- CKLF (chemokine like factor): involved in, IDA PMID:11415443
- CXCL16 (C-X-C motif chemokine ligand 16): involved in, IEA
- CXCL17 (C-X-C motif chemokine ligand 17): involved in, IDA PMID:39293486
- GPR15LG (G protein-coupled receptor 15 ligand): involved in, IDA PMID:28936214; IEA
- GPR25 (G protein-coupled receptor 25): involved in, IDA PMID:39293486; IDA (part of chemokine-mediated signaling pathway; part of lymphocyte migration into lymphoid organs) PMID:40279398
- MSMP (microseminoprotein, prostate associated): involved in, IDA PMID:24442440
- SAA1 (serum amyloid A1): involved in, IDA PMID:7636186

Further genes annotated to more specific terms (19):
- PIK3CG (phosphatidylinositol-4,5-bisphosphate 3-kinase catalytic subunit gamma)
- CXCL10 (C-X-C motif chemokine ligand 10)
- DEFA1 (defensin alpha 1)
- HSD3B7 (hydroxy-delta-5-steroid dehydrogenase, 3 beta- and steroid delta-isomerase 7)
- DEFA4 (defensin alpha 4)
- CCL26 (C-C motif chemokine ligand 26)
- CXCR3 (C-X-C motif chemokine receptor 3)
- CYP7B1 (cytochrome P450 family 7 subfamily B member 1)
- SLC12A2 (solute carrier family 12 member 2)
- CXCL11 (C-X-C motif chemokine ligand 11)
- XCL1 (X-C motif chemokine ligand 1)
- PIK3CD (phosphatidylinositol-4,5-bisphosphate 3-kinase catalytic subunit delta)
- GPR183 (G protein-coupled receptor 183)
- CCR2 (C-C motif chemokine receptor 2)
- CXCL13 (C-X-C motif chemokine ligand 13)
- CH25H (cholesterol 25-hydroxylase)
- CXCL12 (C-X-C motif chemokine ligand 12)
- PLEC (plectin)
- GAS6 (growth arrest specific 6)

Identifier: GO:0048247
Parent terms: is a leukocyte chemotaxis; is a lymphocyte migration
Child terms with annotated genes: lymphocyte chemotaxis across high endothelial venule (1); T cell chemotaxis (15); natural killer cell chemotaxis (3); B cell chemotaxis (6)
